microRNA set: positive regulation of granulocyte differentiation (GO:0030854)
Species: Homo sapiens
Database: miEAA, GO Annotations mature

microRNAs (1):
hsa-miR-486-3p
